Disease: congenital muscular dystrophy-dystroglycanopathy type A14
Species: Homo sapiens
Database: Alliance of Genome Resources disease annotations
Description: A congenital muscular dystrophy-dystroglycanopathy type A that has material basis in homozygous or compound heterozygous mutation in in GMPPB on 3p21.31.
Identifier: DOID:0111233
Synonyms: congenital muscular dystrophy-dystroglycanopathy A14; congenital muscular dystrophy-dystroglycanopathy with brain and eye anomalies type A14; MDDGA14; muscular dystrophy-dystroglycanopathy (congenital with brain and eye anomalies), Type A, 14; Walker-Warburg syndrome or muscle-eye-brain disease, GMPPB-related
Parent terms: is a congenital muscular dystrophy-dystroglycanopathy type A
Evidence codes: IAGP association of genotype and phenotype

Associated genes (1):
- GMPPB (GDP-mannose pyrophosphorylase B): implicated, IAGP
